GO term: protein localization to chromosome
Species: Macaca mulatta
Database: Gene Ontology annotations
Description: Any process in which a protein is transported to, or maintained at, a specific location on a chromosome.
Identifier: GO:0034502
Synonyms: protein localisation to chromosome
Parent terms: is a protein localization to organelle
Child terms with annotated genes: protein localization to chromosome, telomeric region (12); protein localization to chromatin (27); protein localization to chromosome, centromeric region (17); protein localization to condensed chromosome (13); protein localization to site of double-strand break (13)
Aspect: biological process
Evidence codes: IEA electronic annotation

Genes annotated directly (2):
- G2E3 (G2/M-phase specific E3 ubiquitin protein ligase): involved in, IEA
- RPA2 (replication protein A2): involved in, IEA

Further genes annotated to more specific terms (69):
MMS22L, SLF2, ERCC6, CDK1, CHMP7, CBX5, BOD1, XRCC5, SOX7, AURKB, CHAMP1, CTCF, LEMD2, LEF1, TERF2IP, ACD, HASPIN, SLF1, MTBP, TP53BP1, TASOR, RHNO1, ESR1, SPDL1, TNKS,
H2AX, BRD3, ANKRD66, SIRT6, ATR, PARP1, TNRC18, RAD21, HLTF, MCM9, KNL1, PLK1, KNTC1, ATRX, TINF2, BRD2, TNKS2, PPHLN1, TONSL, XRCC4, IK, WAPL, ZMYND8, RB1, MCM8,
RCC2, INTS6, CENPA, ZW10, TERF2, ZWILCH, MDC1, TOPBP1, MRNIP, RAD17, INTS8, NBN, CYREN, FAM47E, BUB3, APLF, TPP1, HTATSF1, UHRF1
